Organism: Mus musculus
Source: TFLink, small-scale evidence

Targets (1):
- Cyp17a1 (cytochrome P450, family 17, subfamily a, polypeptide 1): inferred by curator [TRRUST]; PMID 29087512, 20530532

Transcription factor: Nsd3 (nuclear receptor binding SET domain protein 3)
